Organism: Homo sapiens
Source: Alliance of Genome Resources disease annotations
Further genes annotated only to more specific terms: 2324
Evidence codes: IAGP association of genotype and phenotype; IDA direct assay; IEA electronic annotation; IEP expression pattern; IMP mutant phenotype

Associated genes (358):
- RAD52: implicated, IAGP PMID:29245274
- PTCH1: marker, IEP PMID:20230186
- CSN3 (casein kappa): marker via orthology, IEA based on Csn3 (Rno)
- SMAD4: implicated, IAGP PMID:10340381
- ERCC2: marker, IEP PMID:26659720
- CCND1: marker via orthology, IEA based on Ccnd1 (Rno) | marker, IEP PMID:18715616; IEP PMID:27431311
- CSNK2A3: marker via orthology, IEA based on Csnk2a1 (Rno)
- CD86: marker via orthology, IEA based on Cd86 (Rno)
- PDPN: marker, IEP PMID:16736189
- GH1: implicated via orthology, IEA based on Gh1 (Rno)
- TIMP2: implicated, IMP PMID:17505812
- CAP1: marker, IEP PMID:19188911
- CSNK2A1 (casein kinase 2 alpha 1): marker via orthology, IEA based on Csnk2a1 (Rno)
- NFKBIA: implicated, IDA PMID:23093296
- HGF: implicated, IDA PMID:10688652 | marker, IEP PMID:11893931
- BMP7: marker, IEP PMID:17895257; IEP PMID:12539225
- TGFA (transforming growth factor alpha): marker via orthology, IEA based on Tgfa (Rno)
- CD274: marker, IEP PMID:23340297 | implicated via orthology, IEA based on Cd274 (Rno)
- LEF1 (lymphoid enhancer binding factor 1): marker, IEP PMID:27067790
- NOS2 (nitric oxide synthase 2): marker, IEP PMID:14991947; IEP PMID:15222037 | marker via orthology, IEA based on Nos2 (Rno)
- INSR (insulin receptor): marker via orthology, IEA based on Insr (Rno)
- IL1RN: implicated, IDA PMID:21890879
- NME2P1: implicated via orthology, IEA based on Nme2 (Rno)
- IGF1R: marker, IEP PMID:16575403
- WNT2 (Wnt family member 2): implicated, IDA PMID:8065359; IDA PMID:9419423
- PTGR1: marker via orthology, IEA based on Ptgr1 (Rno)
- COL18A1: implicated via orthology, IEA based on Col18a1 (Rno)
- IGF2 (insulin like growth factor 2): marker via orthology, IEA based on Igf2 (Rno)
- DAXX: implicated, IMP PMID:23539629
- ABCB1: marker via orthology, IEA based on Abcb1b (Rno) | marker, IEP PMID:9713510
- COPS5 (COP9 signalosome subunit 5): marker via orthology, IEA based on Cops5 (Rno)
- KRAS: marker via orthology, IEA based on Kras (Rno) | implicated, IAGP PMID:29032374; IAGP PMID:26210240; IAGP PMID:27264476 | marker, IEP PMID:27431311
- SLC3A2: marker, IEP PMID:19018776
- GNPNAT1: implicated via orthology, IEA based on Gnpnat1 (Rno)
- SNRPB2: marker, IEP PMID:18519667
- CPS1: marker via orthology, IEA based on Cps1 (Rno)
- CDH1: marker, IEP PMID:18008331; IEP PMID:27431311
- SERPINA1: marker via orthology, IEA based on Serpina1 (Rno)
- IL2: implicated, IDA PMID:8610104; IDA PMID:8642346; IDA PMID:9362156
- SERPINF1: marker, IEP PMID:15313905 | marker via orthology, IEA based on Serpinf1 (Rno)
- HPR: implicated via orthology, IEA based on Hp (Rno)
- SPP1: implicated, IDA PMID:15776015
- FHIT: marker, IEP PMID:14670177
- ALPL: marker, IEP PMID:10547581
- AGPS: implicated via orthology, IEA based on Agps (Rno)
- PDGFA: marker via orthology, IEA based on Pdgfa (Rno)
- RNPEP (arginyl aminopeptidase): marker via orthology, IEA based on Rnpep (Rno)
- CXCR4: implicated, IMP PMID:17634424; IMP PMID:25504108; IMP PMID:32037613 | marker, IEP PMID:24932250; IEP PMID:16322285; IEP PMID:18487224; 1 more
- GMPS: implicated, IAGP PMID:11110714
- CALML3 (calmodulin like 3): implicated, IMP PMID:29445139
- MKI67: marker, IEP PMID:20388395
- ROCK1: marker, IEP PMID:11872041
- PRSS8: marker, IEP PMID:12518323
- ANXA7: marker, IEP PMID:11287641; IEP PMID:15073110
- BAX (BCL2 associated X, apoptosis regulator): implicated via orthology, IEA based on Bax (Rno) | marker, IEP PMID:17288732 | marker via orthology, IEA based on Bax (Rno)
- ESR2: marker via orthology, IEA based on Esr2 (Rno)
- JAK1: implicated via orthology, IEA based on hop (Dme)
- FZR1: implicated via orthology, IEA based on CDH1 (Sce)
- DNMT3B: implicated, IAGP PMID:22009713; IMP PMID:22330137 | marker via orthology, IEA based on Dnmt3b (Rno)
- ILK: implicated, IDA PMID:11704830
- PLK2: marker via orthology, IEA based on Plk2 (Rno)
- PIK3R3: implicated, IMP PMID:24837077
- EHMT2: implicated, IMP PMID:20940408
- CST3 (cystatin C): marker, IEP PMID:12589965
- KISS1: implicated, IMP PMID:16283480
- LAMC2: implicated, IMP PMID:25591736
- HABP2: implicated via orthology, IEA based on Habp2 (Rno)
- CTSH: marker, IEP PMID:12589965
- ZFHX3: implicated, IAGP PMID:33479213
- SRSF6: marker, IEP PMID:23748175
- CDKN1B: marker via orthology, IEA based on Cdkn1b (Rno)
- ACVR2A: marker, IEP PMID:30310521
- RHOA: marker, IEP PMID:12808121; IEP PMID:15269155; IEP PMID:11872041
- L1CAM: implicated, IMP PMID:22095073; IMP PMID:22307136
- DCN: implicated, IMP PMID:18688028
- MACC1: marker, IEP PMID:27431311
- KDR: implicated, IMP PMID:19888452 | implicated via orthology, IEA based on Kdr (Rno) | marker, IEP PMID:17465216
- RAD54L: implicated, IAGP PMID:10362365
- CHEK1 (checkpoint kinase 1): marker, IEP PMID:15448002
- DNMT3A: implicated via orthology, IEA based on Dnmt3a (Rno)
- MAP2K4: marker, IEP PMID:22165133
- CHAF1B: marker, IEP PMID:22882088
- DNMT1: implicated via orthology, IEA based on Dnmt1 (Rno)
- SHC1: marker via orthology, IEA based on Shc1 (Rno) | implicated via orthology, IEA based on Shc1 (Rno)
- AKIRIN2: implicated via orthology, IEA based on Akirin2 (Rno)
- DHFR2: marker via orthology, IEA based on Dhfr (Rno)
- INHA: implicated, IAGP PMID:18413775
- SMO: marker, IEP PMID:23098507
- ADGRB1: marker, IEP PMID:9772287
- ITGB3: implicated, IAGP PMID:16831169 | marker via orthology, IEA based on Itgb3 (Rno)
- MUC4: implicated via orthology, IEA based on Muc4 (Rno)
- AGT: implicated via orthology, IEA based on Agt (Rno) | implicated, IDA PMID:20837666
- NME2: implicated via orthology, IEA based on Nme2 (Rno) | marker, IEP PMID:9334657
- DDR1: implicated, IMP PMID:26719540 | marker, IEP PMID:28743276; IEP PMID:29039472
- MMP2: marker, IEP PMID:18665467; IEP PMID:12173379 | marker via orthology, IEA based on Mmp2 (Rno)
- FN1: marker, IEP PMID:27431311
- MSH6: implicated, IDA PMID:16288216
- BCL2: marker, IEP PMID:12810203; IEP PMID:16826579 | implicated via orthology, IEA based on Bcl2 (Rno)
- SOX30: marker, IEP PMID:29739711
- EPOR: implicated via orthology, IEA based on Epor (Rno)
- PIN1: marker via orthology, IEA based on Pin1 (Rno)
- LDHA: implicated via orthology, IEA based on Ldha (Rno)
- IL6: implicated, IMP PMID:28186964
- TFPI: marker, IEP PMID:11864704
- MLH1: implicated, IDA PMID:16309235; IAGP PMID:8829664
- SIX1: implicated, IMP PMID:23435380
- ALCAM: marker via orthology, IEA based on Alcam (Rno)
- CYP1A1: marker via orthology, IEA based on Cyp1a1 (Rno)
- FBXO10: marker via orthology, IEA based on Fbxo10 (Rno)
- STIM1: implicated, IMP PMID:28713917; IMP PMID:32165272; IMP PMID:27431311 | marker, IEP PMID:32483465
- DDX3X: implicated, IMP PMID:26087195
- TYMP: marker, IEP PMID:18441329
- PCDH1 (protocadherin 1): implicated, IMP PMID:39047401
- TXNIP: marker via orthology, IEA based on Txnip (Rno)
- CDC25A: implicated, IMP PMID:17283130
- CCNH: marker via orthology, IEA based on Ccnh (Rno)
- THBS1: marker via orthology, IEA based on Thbs1 (Rno)
- ADSL: marker via orthology, IEA based on Adsl (Rno)
- MMP9: implicated, IAGP PMID:17346338 | marker, IEP PMID:12173379; IEP PMID:17378244; IEP PMID:16033831 | marker via orthology, IEA based on Mmp9 (Rno)
- MAP3K8: implicated, IMP PMID:15287022
- MIR136: implicated, IMP PMID:28656883
- ESR1: marker via orthology, IEA based on Esr1 (Rno)
- FSCN1: marker, IEP PMID:15626919
- FGF10: marker via orthology, IEA based on Fgf10 (Rno)
- RIDA: marker via orthology, IEA based on Rida (Rno)
- PRLR: marker via orthology, IEA based on Prlr (Rno)
- JUP: marker, IEP PMID:14670177; IEP PMID:15619205
- DPYD: implicated, IMP PMID:11383214
- CDKN2A: marker via orthology, IEA based on Cdkn2a (Rno) | implicated, IDA PMID:18509008; IAGP PMID:9554401
- HRAS: implicated via orthology, IEA based on Hras (Rno)
- TYMS: implicated, IAGP PMID:25677447 | implicated via orthology, IEA based on Tyms (Rno)
- CTSD: marker, IEP PMID:10562684
- EPHX1: marker via orthology, IEA based on Ephx1 (Rno)
- F7: marker via orthology, IEA based on F7 (Rno)
- TNF: implicated, IMP PMID:9063767
- HMOX1: implicated via orthology, IEA based on Hmox1 (Rno)
- HAT1: marker via orthology, IEA based on Hat1 (Rno)
- MMP3 (matrix metallopeptidase 3): implicated via orthology, IEA based on Mmp3 (Rno)
- PEMT: marker via orthology, IEA based on Pemt (Rno)
- F2: marker, IEP PMID:22065054
- DHFR: marker via orthology, IEA based on Dhfr (Rno)
- CSH2: implicated via orthology, IEA based on Gh1 (Rno)
- NFKB1: marker, IEP PMID:17974971
- GJB2 (gap junction protein beta 2): marker via orthology, IEA based on Gjb2 (Rno)
- F11R: marker, IEP PMID:22120722
- VIM: marker, IEP PMID:27431311 | implicated via orthology, IEA based on Vim (Rno)
- BRD4: implicated, IMP PMID:23950209
- SNCG: marker, IEP PMID:16821081 | implicated, IAGP PMID:16140929
- KIF2C: marker, IEP PMID:18506187
- KAT6A: marker via orthology, IEA based on Kat6a (Rno)
- PHB1: marker via orthology, IEA based on Phb1 (Rno)
- DAB2IP: marker, IEP PMID:26336990
- NOTCH1: marker via orthology, IEA based on Notch1 (Rno)
- ORAI1: implicated, IMP PMID:27431311
- KMT2D: implicated, IAGP PMID:27875625
- CTLA4: implicated, IMP PMID:18049334
- RHOC: marker, IEP PMID:12808121
- MIR31: implicated, IMP PMID:27174918 | marker, IEP PMID:30108104
- ITGAV: implicated, IMP PMID:20841470
- ERBB4: implicated, IMP PMID:17203220 | marker, IEP PMID:26254096
- PDGFRB: implicated, IMP PMID:15994946 | marker, IEP PMID:14593398
- STAT3 (signal transducer and activator of transcription 3): marker via orthology, IEA based on Stat3 (Rno) | marker, IEP PMID:12131365 | implicated, IMP PMID:16540670; IDA PMID:17382154
- JAK3: implicated via orthology, IEA based on hop (Dme)
- SNX9 (sorting nexin 9): marker via orthology, IEA based on Snx9 (Rno)
- TNC: marker, IEP PMID:16928692
- VEGFA: implicated, IMP PMID:19064974; IDA PMID:21890879
- CDKN1C: marker via orthology, IEA based on Cdkn1c (Rno)
- CBX5 (chromobox 5): implicated, IMP PMID:22900142
- GJB1: marker via orthology, IEA based on Gjb1 (Rno)
- SOCS1: implicated, IMP PMID:20354188
- RIT1: implicated, IMP PMID:30348939
- CASP7: implicated, IMP PMID:23979166 | implicated via orthology, IEA based on Casp7 (Rno)
- ST14: marker, IEP PMID:17456594; IEP PMID:18813126
- KIT: implicated via orthology, IEA based on Kit (Rno) | implicated, IAGP PMID:17768701; IAGP PMID:18006222
- CTCF: implicated, IMP PMID:21896759
- DTYMK: marker via orthology, IEA based on Dtymk (Rno)
- MAPK1 (mitogen-activated protein kinase 1): implicated via orthology, IEA based on Mapk1 (Rno)
- DUSP1 (dual specificity phosphatase 1): marker, IEP PMID:20837666
- MAPK3 (mitogen-activated protein kinase 3): implicated via orthology, IEA based on Mapk3 (Rno)
- FRMPD1: marker via orthology, IEA based on Frmpd1 (Rno)
- GH2: implicated via orthology, IEA based on Gh1 (Rno)
- CDKN1A: marker, IEP PMID:9194578 | marker via orthology, IEA based on Cdkn1a (Rno)
- XRCC1: implicated, IAGP PMID:16596238
- MIR193A (microRNA 193a): marker, IEP PMID:25232258 | implicated, IMP PMID:24469061; IMP PMID:30685413
- DHODH: marker via orthology, IEA based on Dhodh (Rno)
- DIO1: implicated via orthology, IEA based on Dio1 (Rno)
- CSF1R: marker, IEP PMID:18510570
- NUDT1: marker via orthology, IEA based on Nudt1 (Rno)
- CLDN7: implicated via orthology, IEA based on Cldn7 (Rno)
- AR: marker via orthology, IEA based on Ar (Rno)
- HTR2C: marker via orthology, IEA based on Htr2c (Rno)
- EZH2: implicated, IMP PMID:26265454 | marker, IEP PMID:20132185; IEP PMID:24097870
- PCNA: marker, IEP PMID:10533299; IEP PMID:9143022 | marker via orthology, IEA based on Pcna (Rno)
- CCNA2 (cyclin A2): marker, IEP PMID:14696091
- CCNE1: marker via orthology, IEA based on Ccne1 (Rno) | marker, IEP PMID:11212263; IEP PMID:11358847
- CBX4: implicated, IDA PMID:24838576
- CSN2: marker via orthology, IEA based on Csn2 (Rno)
- NFE2L2: marker via orthology, IEA based on Nfe2l2 (Rno)
- PDGFB: marker, IEP PMID:16596190
- SLCO1B1: marker via orthology, IEA based on Slco1b2 (Rno)
- NME1: marker, IEP PMID:7622307
- ERBB2: implicated via orthology, IEA based on Erbb2 (Rno) | implicated, IMP PMID:17203220
- NQO1: marker via orthology, IEA based on Nqo1 (Rno)
- CGA: marker, IEP PMID:6768680
- ANTXR1: implicated, IDA PMID:22085271
- KDM6A: marker, IEP PMID:33291558
- AFP: marker, IEP PMID:18203521
- HSPA8 (heat shock protein family A (Hsp70) member 8): implicated via orthology, IEA based on Hspa8 (Rno)
- TYK2 (tyrosine kinase 2): implicated via orthology, IEA based on hop (Dme)
- CASP3: marker via orthology, IEA based on Casp3 (Rno) | implicated via orthology, IEA based on Casp3 (Rno) | marker, IEP PMID:18064531
- VDR: implicated, IAGP PMID:9613456
- CDK4: marker via orthology, IEA based on Cdk4 (Rno) | marker, IEP PMID:11358847
- UBE2I: implicated, IDA PMID:15735760
- CD82: marker, IEP PMID:12806379; IEP PMID:15592684 | implicated, IAGP PMID:9254900 | marker via orthology, IEA based on Cd82 (Rno)
- TCF3: implicated, IDA PMID:26212009
- PLAUR: marker, IEP PMID:14595671 | implicated via orthology, IEA based on Plaur (Rno)
- FAS: marker, IEP PMID:17352235
- BAD: implicated via orthology, IEA based on Bad (Rno) | marker via orthology, IEA based on Bad (Rno)
- PAK4: implicated, IMP PMID:20697354
- RXRA: marker via orthology, IEA based on Rxra (Rno)
- PDGFRA: marker, IEP PMID:11920744; IEP PMID:8610136
- CX3CR1: marker, IEP PMID:16627550
- KRT14: marker via orthology, IEA based on Krt14 (Rno)
- XDH: marker via orthology, IEA based on Xdh (Rno)
- EFNB2: marker, IEP PMID:25012246
- IKZF1: implicated, IAGP PMID:31320627
- LNPEP: marker via orthology, IEA based on Lnpep (Rno)
- AREG: marker via orthology, IEA based on Areg (Rno)
- TNFRSF11B: marker, IEP PMID:23167338
- CAD: marker via orthology, IEA based on Cad (Rno)
- MIR152: marker, IEP PMID:23574937
- ABCB11: implicated via orthology, IEA based on Abcb11 (Rno)
- PRL: marker via orthology, IEA based on Prl (Rno)
- GSTP1: marker via orthology, IEA based on Gstp1 (Rno)
- TGFBR2: implicated, IMP PMID:12808151
- ARRB2: marker via orthology, IEA based on Arrb2 (Rno)
- SLCO1B3: marker via orthology, IEA based on Slco1b2 (Rno)
- MUC6: marker, IEP PMID:18410610
- ERBB3: implicated, IMP PMID:17203220 | marker, IEP PMID:26254096; IEP PMID:17634423; IEP PMID:18559590
- ATM: implicated via orthology, IEA based on Atm (Rno)
- MYH8: implicated, IAGP PMID:15282353
- BIRC5: marker, IEP PMID:17441339 | marker via orthology, IEA based on Birc5 (Rno)
- VCAM1: marker, IEP PMID:12923961
- MAP2K3: implicated, IMP PMID:24233520
- MIR155: marker, IEP PMID:27856635 | implicated, IMP PMID:20354188; IDA PMID:29643534
- CD44: marker, IEP PMID:18026989
- CASP9: implicated via orthology, IEA based on Casp9 (Rno) | marker via orthology, IEA based on Casp9 (Rno)
- PPP2CA (protein phosphatase 2 catalytic subunit alpha): marker via orthology, IEA based on Ppp2ca (Rno)
- MMP1: implicated, IMP PMID:19622769; IAGP PMID:19843588
- CCND2: marker, IEP PMID:11358847 | implicated, IDA PMID:15131050
- ADIPOQ: marker via orthology, IEA based on Adipoq (Rno)
- TTR: marker, IEP PMID:20957082; IEP PMID:28730771; IEP PMID:33739034
- ANGPT1: marker via orthology, IEA based on Angpt1 (Rno)
- IGF1 (insulin like growth factor 1): marker, IEP PMID:19375852; IEP PMID:23197685
- MAP2K1: marker via orthology, IEA based on Map2k1 (Rno)
- APAF1: implicated via orthology, IEA based on Apaf1 (Rno)
- CTNNB1: marker, IEP PMID:18008331
- STC2: marker via orthology, IEA based on Stc2 (Rno)
- EPCAM: implicated via orthology, IEA based on Epcam (Rno)
- PTK2: implicated via orthology, IEA based on Ptk2 (Rno)
- HP: implicated via orthology, IEA based on Hp (Rno)
- MIR335: implicated, IDA PMID:21822301
- CAV1: implicated, IMP PMID:15334058
- JAK2: implicated, IMP PMID:28186964 | implicated via orthology, IEA based on hop (Dme)
- ALOX5AP: marker via orthology, IEA based on Alox5ap (Rno)
- CCR5 (C-C motif chemokine receptor 5): implicated, IMP PMID:14597737; IMP PMID:22637726
- EGFR: implicated, IMP PMID:16467544; IMP PMID:17203220
- SLCO1B7: marker via orthology, IEA based on Slco1b2 (Rno)
- SYT13: implicated via orthology, IEA based on Syt13 (Rno)
- SPA17 (sperm autoantigenic protein 17): marker, IEP PMID:19744347
- HIF1A: implicated via orthology, IEA based on Hif1a (Rno)
- ERCC1: marker, IEP PMID:26202595
- IGF2R: implicated via orthology, IEA based on Igf2r (Rno)
- CXCL12: implicated, IDA PMID:26330165 | marker, IEP PMID:12761880
- SRSF5: marker, IEP PMID:23748175
- CASP8 (caspase 8): marker via orthology, IEA based on Casp8 (Rno)
- LEP: marker via orthology, IEA based on Lep (Rno)
- CACYBP: marker, IEP PMID:18765951
- HAVCR2: implicated, IAGP PMID:22472081
- CTSB: marker, IEP PMID:12589965
- SERPINC1: implicated, IDA PMID:16440418
- MAPK9: marker, IEP PMID:25205654
- CCND3: marker via orthology, IEA based on Ccnd3 (Rno)
- ARHGAP5: marker via orthology, IEA based on Arhgap5 (Rno)
- MIR224: marker, IEP PMID:25919696
- PLAU (plasminogen activator, urokinase): implicated via orthology, IEA based on Plau (Rno)
- NRAS: implicated, IMP PMID:16286660
- ICAM1: marker, IEP PMID:10465581; IEP PMID:12923961
- AZIN1: implicated, IDA PMID:29925690; IDA PMID:30563560
- STAT5A: marker, IEP PMID:23660011 | marker via orthology, IEA based on Stat5a (Rno)
- RAD51: marker via orthology, IEA based on Rad51 (Rno)
- PLCL1: marker via orthology, IEA based on Plcl1 (Rno)
- CCNB1: marker via orthology, IEA based on Ccnb1 (Rno)
- GSK3B: implicated via orthology, IEA based on Gsk3b (Rno)
- E2F1: marker, IEP PMID:29039472
- TNFRSF11A: marker, IEP PMID:16752412
- MSH2: marker, IEP PMID:16288216; IEP PMID:17390069; IEP PMID:15492498
- LRP6: marker, IEP PMID:12660824
- IL18BP: marker via orthology, IEA based on Il18bp (Rno)
- ENO2: marker via orthology, IEA based on Eno2 (Rno)
- PTGS2: implicated, IMP PMID:19421193 | implicated via orthology, IEA based on Ptgs2 (Rno) | marker, IEP PMID:18663571; IEP PMID:18797196
- PLOD2 (procollagen-lysine,2-oxoglutarate 5-dioxygenase 2): implicated, IMP PMID:29072684
- KRT7: marker via orthology, IEA based on Krt7 (Rno)
- BCL2L1: implicated via orthology, IEA based on Bcl2l1 (Rno)
- MUC5AC: marker, IEP PMID:16124042
- MET: marker, IEP PMID:22704061
- SULT1E1: marker via orthology, IEA based on Sult1e1 (Rno)
- CSF1: implicated, IMP PMID:15205327 | marker, IEP PMID:18510570
- BRCA1: marker via orthology, IEA based on Brca1 (Rno) | implicated, IMP PMID:17505536
- ACSBG1 (acyl-CoA synthetase bubblegum family member 1): implicated, IDA PMID:29067245
- PCP4: marker via orthology, IEA based on Pcp4 (Rno)
- SETD2: marker via orthology, IEA based on Setd2 (Rno)
- PEBP1: marker, IEP PMID:12813171
- RRM1: marker via orthology, IEA based on Rrm1 (Rno)
- CA9: marker via orthology, IEA based on Ca9 (Rno)
- CSHL1: implicated via orthology, IEA based on Gh1 (Rno)
- SLC7A5: marker, IEP PMID:19018776 | marker via orthology, IEA based on Slc7a5 (Rno)
- CLU: implicated, IMP PMID:23099883; IMP PMID:20307318
- PARP1: implicated via orthology, IEA based on Parp1 (Rno)
- KMT2B: marker, IEP PMID:33291558
- BRAF: implicated, IAGP PMID:25623140
- TIMP1: marker, IEP PMID:17407159
- MMP13 (matrix metallopeptidase 13): marker, IEP PMID:18709334
- LHCGR: implicated via orthology, IEA based on Lhcgr (Rno)
- BMP6: implicated, IMP PMID:16166304
- CDH13: implicated, IDA PMID:17029216
- MIR494: marker, IEP PMID:30314946; IEP PMID:35117781
- H19: marker via orthology, IEA based on H19 (Rno) | implicated, IDA PMID:16434968
- MYC: marker via orthology, IEA based on Myc (Rno)
- ACOD1: marker, IEP PMID:37793345
- IL18: marker, IEP PMID:11215816; IEP PMID:12209760 | implicated, IAGP PMID:19152241
- ANXA1: marker via orthology, IEA based on Anxa1 (Rno) | implicated, IDA PMID:20821804
- RUNX1 (RUNX family transcription factor 1): marker via orthology, IEA based on Runx1 (Rno)
- HLA-DRB1: implicated, IAGP PMID:8712095; IAGP PMID:9374382
- PIK3CA: implicated, IAGP PMID:23302486
- RBP1: marker via orthology, IEA based on Rbp1 (Rno)
- AKT2: implicated, IMP PMID:19491266
- MTOR: implicated via orthology, IEA based on Mtor (Rno)
- CSH1 (chorionic somatomammotropin hormone 1): implicated via orthology, IEA based on Gh1 (Rno)
- SOX2: marker via orthology, IEA based on Sox2 (Rno)
- MUC1: marker, IEP PMID:10390012 | implicated, IMP PMID:12941828; IMP PMID:16707592; IDA PMID:23015160
- PIN1P1: marker via orthology, IEA based on Pin1 (Rno)
- MIR21: implicated, IMP PMID:32736696; IMP PMID:18270520
- RBP4: marker via orthology, IEA based on Rbp4 (Rno)
- NOS3: marker, IEP PMID:14672505 | implicated, IAGP PMID:12445681; IAGP PMID:14623178
- NOTCH4: implicated, IAGP PMID:15531924
- FASLG (Fas ligand): marker, IEP PMID:17352235
- SRSF2: marker, IEP PMID:29278882; IEP PMID:21764905
- CAB39: implicated, IDA PMID:28605041
- IL10: implicated, IDA PMID:16035616
- AGTR1: marker via orthology, IEA based on Agtr1a (Rno)
- SRC (SRC proto-oncogene, non-receptor tyrosine kinase): marker, IEP PMID:7687314
- EPO: implicated via orthology, IEA based on Epo (Rno)
- TP53: implicated via orthology, IEA based on Tp53 (Rno)
- KRT20: marker, IEP PMID:10931219
- TGFBR1: implicated, IMP PMID:12808151
- GSN: marker via orthology, IEA based on Gsn (Rno)
- NME1-NME2 (NME1-NME2 readthrough): implicated via orthology, IEA based on Nme2 (Rno)

Associated genes: implicated, IAGP (4):
POT1, MBD4, ATR, BAP1

Shown not to apply (1):
- TYR (tyrosinase)

Disease: disease of cellular proliferation
A disease that is characterized by abnormally rapid cell division.
Identifier: DOID:14566
Synonyms: cell process disease; malignancies; malignancy; neoplasia; neoplasias; neoplasm
Parent terms: is a disease
Child terms with annotated genes: pre-malignant neoplasm (181); benign neoplasm (730); X-linked immunodeficiency with magnesium defect, Epstein-Barr virus infection, and neoplasia (1); cancer (2498); Multiple Primary Neoplasms (19); Tumor Predisposition Syndrome (4); Neoplasms by Histologic Type (1940); Experimental Neoplasms (2); Neoplasms by Site (2306); Hereditary Neoplastic Syndromes (172); Neoplastic Pregnancy Complications (22); Paraneoplastic Syndromes (21); Cysts (74)
